Organism: Homo sapiens
Source: TFLink, small- and large-scale evidence (part 3 of 4)

Targets, continued:
ABI2, STK33, SRRM5, ZNF540, CBFA2T3, LAMB1, CGRRF1, DDX11, ARMC10, LDAF1, SRR, SH3PXD2A, ATP11B, IAH1, GLCCI1, BTG2, RNF141, AP5Z1, HMOX1, ZNF189, NCOA5, TMEM220, LMNB1, MARVELD1, TMEM263,
ZNF248, OSBPL2, SENP3-EIF4A1, CD99, MSANTD2, SLF2, SLC12A2, SPTSSB, PRKDC, C11orf68, ATP23, SETBP1, PARD3B, PRPF3, TRAK2, GMCL1, POLR3E, HS6ST1, POLG2, MMS22L, BTK, ACOT2, ST3GAL4, POLR1D, GPR132,
ZC3H13, ZNF787, CLDN1, HSDL1, CFAP54, HEATR5A, NDUFB5, SMYD2, TMEM60, LYPLAL1, PCED1B, CLK2, MED11, KDM5B, KCNJ5, BOK, WNK4, CTDSP2, CENPC, DNAJC11, FAM169A, ANAPC10, MICAL3, SEC16B, ERCC1,
TM7SF3, SCN3B, COMMD5, TTC32, PTPRN2, AQP6, IL13RA1, SLC12A7, ESD, DIS3L2, TDRKH, ACCS, SYT14, FAM3A, MAFF, RNF115, SPRY4, AADAT, PTPN14, MCM4, PPIH, APBA1, HPN, ZSWIM4, TRIM52,
DMXL1, PAXIP1, ANAPC7, TOM1L2, CGB7, ZNF584, CNDP2, C6orf47, SORT1, TAP2, NMNAT3, MT-ND3, MTX2, TPPP, MTMR3, DNAL4, FRY, SCNN1G, AHI1, SESN1, C19orf73, CCN1, SACK1D, LAMP2, KLHL11,
NOL7, ANAPC13, PDZD11, INO80, MFSD11, STAG2, C18orf21, CLDN4, ZNF500, ZNF273, BORCS7-ASMT, ARMC6, CDK5, TMEM216, ACAP1, COPS9, ABCA1, UBE2R2, KLHL25, NKAP, VWA5B1, PRDM10, NAALAD2, VPS37A, WIPF1,
MRPL20, PEX11B, APTX, TM4SF5, DEPDC5, NADSYN1, AAMDC, FBXO44, RASSF4, PSPH, ACADSB, KIFC1, CEP250, MPV17, ADAM17, PSEN1, SFXN4, PRP4K, PELI1, RGS7, GPATCH8, MAT2B, SLC16A2, PPP5D1P, KLC2,
IRF1, CCDC63, SNAI2, EEA1, SEC31A, IL15, AMBP, JAML, UACA, CHML, TIMM17A, ANAPC11, TRAV5, RPS27, SLC2A3, PDIA4, TK1, CNPY1, GTF2H5, FRA10AC1, PLCG1, SRRD, MUS81, TP53BP2, ZNF43,
KLHL21, TMEM209, CAMK1, BMP7, FAM199X, NBPF1, ARHGAP15, PPP2R5E, IGLV1-36, DDX39B, IGF2R, PDHB, SMCR8, TPD52L1, COPS4, BRCC3, NAF1, NOC3L, TTBK2, PDIA6, SRGAP2, MAPK13, SLC27A5, ATP6V0D1, KCNT2,
ERBIN, OLFML2A, ECHS1, PLEKHO1, MPG, PLEKHG1, GNAI3, EPB41, ADAMTS15, SLC5A3, WDR5B, LIPT2, PCID2, WNT1, MAP4K3, PLA2G6, CYP3A43, CA2, SNRPD1, ZNF565, CAPZA1, REG4, GRID2IP, GDE1, PEX14,
PLXNB1, TEP1, SLC27A4, FAM111B, SP9, DSCAML1, G6PC1, FLNC, TMEM74B, PLEKHM1, UCHL1, PRAF2, DEFB1, GOLGA8A, CHST13, DCAF11, GCSH, DYNC2H1, PPP1R21, NFRKB, LAMA5, SIAH1, ILKAP, FOXO1, FOXA3,
RPGRIP1, RELT, VRTN, EFR3A, DPY19L3, PPL, EDN1, NRG4, ZC3H15, EMC4, RPS12, PROX1, DHX35, ARRDC3, TAOK3, VPS37C, ATP10D, DRG1, ZNF620, RIOK2, RSPH1, AOX1, ASCC3, SURF2, NCAM1,
FAM149A, MLC1, SNTA1, AHCYL1, SLC30A1, PIP4K2A, SLC7A7, DIPK1A, SSBP4, DGKD, NDUFAF3, RELN, GPAT4, TAB1, NIPA1, SKAP2, ATG16L2, STX8, CEP85, MMP16, SLC6A6, AKIRIN1, TMEM82, KNTC1, YTHDF2,
DMAP1, SMCO4, AGAP2, ACSM2A, FPGS, TTC19, CD109, PCDH9, WNT9B, L3HYPDH, CARS2, CLIC3, NRARP, RHOT2, PON2, SLC25A16, ZNF300, MYBPHL, ZNF639, ADRA1B, ZNF81, FGA, PUM2, PHF19, TBL2,
RTF2, SAFB, TRIM50, TRMT61B, BTBD16, APLP1, TMEM42, CTCF, ASGR2, DAD1, TBCEL, BCKDK, PDXDC1, ZNF446, PCBP1, SNRPC, CDK2AP1, TUBGCP6, CAPS2, BACH1, ZNF581, ZNF431, RPL12, CEP152, YWHAG,
GZMK, DHX34, TTC14, CAMK2B, RAPGEF4, ZBED8L, MAD1L1, PCBD2, SEMA3G, FBXO7, GPD1, ZNF33A, ABL2, NFIX, COIL, PKIA, TSPYL4, USP33, ANKS1A, STK38L, MED19, ETV6, ROR1, RFXANK, SNN,
POMT2, GSC, FOSL2, ENO3, TRIR, ZNF596, UTP3, WASF2, MIA3, MLF1, PFDN5, PRRG1, SVIL, TXNDC11, ITIH4, WDR81, NSD3, SIAE, MRM3, ZFAND6, GNAZ, DLG5, ZBTB1, MT-ND4, ELOVL6,
CDCA7, MAOA, APAF1, CCDC77, CA5A, STRN, PHACTR2, CNOT10, HRG, RABEPK, DHX30, SDC1, EYA2, ATXN7L2, RHEBL1, RINL, GLIPR1, TCFL5, ERCC4, CORO7-PAM16, NAGS, ALMS1, USP27X, TENT4B, PTPRD,
CTC1, ADGRG2, PAIP2, PARP2, FEZ1, CDC42EP3, ZNF790, RNF138, BBS4, HNF4G, PRELID3B, DENND4A, MTHFD2L, RBM6, SERPINA1, CTSB, ISM1, MAPKBP1, RPL34, IGSF23, TNRC18, GMPS, LRRFIP1, DTD1, JAK3,
MAPK3, EP300, MTFMT, ERBB2, SALL2, SMARCA4, PDE7A, JDP2, ANPEP, ADHFE1, ARL14EPL, ZBTB11, TSLP, DDX60L, HRH3, POFUT4, DNAJC24, JUP, LSM2, KCNJ11, UBE2C, SLC25A36, TUFM, ARHGEF16, PTGFR,
BLACE, TUBB4B, ZNF419, HACL2, SH3GL3, WDR55, POU2F2, PKMYT1, SLC34A2, GTF3C3, FLT3LG, JHY, FGG, CBL, HSPBAP1, NFAT5, WASHC2A, MCAM, TUBA8, SLC40A1, RHPN1, TRIM59, TOE1, ATF2, DNM1,
MTM1, TSPAN11, GMFB, NPPB, CISD3, IFIT3, GPAT3, ACSS3, SLC30A10, PTP4A1, C11orf24, HINT1, VASN, TNNC2, ORMDL3, PGK1, KIAA1958, MRFAP1, BIRC6, SMAD9, SERPINA6, ATRX, EFNB3, CEP164, HSPA8,
PNPLA3, DHFR, AXIN2, AVIL, SP7, USP6NL, ST7L, SCAF4, ZNF112, ACSS1, RPRD1B, PRR3, HS2ST1, TMEM44, USP12, MT-CO1, ITCH, C4orf46, MRPS6, WFDC3, MSANTD4, UBTF, B3GLCT, CYLD, GPR68,
CCNH, GRIN3B, SLC41A3, C20orf96, GPR137, DSTN, EHHADH, PLXDC2, RPH3A, PTGIS, GPR176, CFAP58, PRNT, ASAP1, SPC24, KBTBD4, LRRD1, STXBP2, SLC36A2, PACSIN2, RPLP2, TMEM231, ABCC5, PHTF1, RBM7,
TBC1D8, POU6F1, AKT1, PCDHB13, CALR3, ODF2, ZNF461, LZTFL1, SPAST, CD80, SIK3, CFAP97, GSE1, ANKDD1B, NPAS2, PRICKLE2, ABLIM3, CHMP6, DEAF1, KIF1B, APH1B, RMI1, TEX264, EMID1, GRSF1,
RNF182, REV3L, SLC25A48, WDR6, PSKH2, SDHC, BORCS5, ATG10, RSPRY1, CMTM7, SLCO2A1, RRAS, ZNF227, ARHGEF18, PDK2, PRKAB2, IGF2BP3, TUBB, SSC4D, RASIP1, MIER1, CEP95, ELAVL3, IFT81, FAM117A,
PPP1R11, PMM2, PRPF31, FICD, UTP11, RB1, ZBTB35, MARCHF6, HP1BP3, PKP4, CCS, ROCK2, FOCAD, RASSF5, TONSL, TRAPPC12, JAG1, SDR39U1, NRM, CERKL, MFN2, PREPL, GINM1, CDC25C, IQSEC3,
BCOR, ACTG1, NHP2, CIRBP, TTC13, PAK2, TMTC4, WDR75, TBL1XR1, CCDC148, DIP2B, MEF2C, ZSCAN22, KLK6, MOGS, REEP2, EFL1, CCND3, TSC22D3, PSIP1, SYT4, ATG13, MSI1, PTCH1, DNAI4,
SP2, SLC44A3, ENGASE, PHYH, SFT2D2, SLC44A2, ALDH3A1, CRYBG3, ANKRD13C, OVCA2, MBNL1, BBIP1, EIF5, SELL, NBL1, VCPKMT, SLC25A18, LTAP1, NCOR2, RPS5, F2R, NELFA, GRHL3, CTNNBIP1, UBOX5,
CP, DNAJB6, YWHAQ, SLC36A4, BEST1, UNC13D, ZNF326, MTMR11, MCF2L2, SIRPA, ITIH2, TAB2, PSMB1, NRXN1, ZC3H10, OSBP2, PARL, TMEM164, JMY, NOXO1, CDHR2, DAPK1, TIMM22, CASC3, DNAJC25,
SRF, VSIG10L, USP8, AK9, BOD1L1, FADS3, PRDX5, KANSL1L, LMBRD1, CEP57L1, SPRYD7, API5, MST1R, RITA1, ELANE, TLCD1, BTRC, AVEN, CPAMD8, SNX30, DPH5, ELMOD3, CRLF3, EPS8L2, SLC33A2,
BDP1, LMLN, TIMP1, RAD51B, ZC3HAV1, ALKBH6, PSMD13, GPR157, DNAJC5, RIC1, QPCT, MBOAT7, ATG16L1, XXYLT1, ARL6IP4, NINJ1, MATN3, STK38, ADAT1, SLC29A2, SYP, NONO, SH3GLB2, SLC25A13, WRNIP1,
CLASP1, ADCY6, EFCAB12, AGGF1, MACC1, HARS2, SPHKAP, MCM8, PSMA3, DENND1A, COQ5, LZTS3, IRAK2, RMI2, KCNC3, FXN, CASTOR1, EHMT1, BABAM1, KLHL42, RNF135, RPL24, FPGT, CEP70, RCOR3,
CYP4F12, NECTIN3, FBLL1, ZGRF1, NCOA3, LRRC7, SUGCT, C1R, PDCD6IP, SNRNP70, IVNS1ABP, RBFOX2, SLC39A13, CLN8, MRPS7, FER, CUL4A, PDS5A, FGGY, HRAS, LEAP2, MYO6, KCTD19, ZBTB38, ERMARD,
GPR55, MRNIP, UQCC5, ABITRAM, FASTK, NDUFC2, PEX2, AFAP1L1, INPP5D, TTC7A, MED12, IGKV6D-41, CNTNAP2, FABP3, ENC1, SLC7A1, MTMR14, ABLIM1, GRK5, CAMK2G, UBIAD1, FBXL13, RFX3, CPNE8, METTL27,
SLC19A3, ACTL6A, STARD7, AMACR, CORO1B, PABPC1, RER1, BAK1, DHX15, TUBB6, ITGA5, VPS28, YBX2, SENP6, PSMA1, ARID2, ADARB2, PEBP4, THEM6, P2RX4, TLK1, MYO10, CLP1, ETNPPL, RPS25,
SIL1, CLCN6, RPS6KB1, GLRX, PIGW, PNN, ETNK1, ASXL1, TSHZ1, BANP, ZNF114, KLHDC8A, ZC2HC1B, IQGAP2, TRAPPC10, CPNE1, ADRA2C, PEX3, WHAMM, TMEM50A, MNS1, PKD1L2, NPIPB2, PPM1K, GDPD2,
DYNC1LI2, H2AC4, FBXO8, BPIFB2, GEMIN4, SDHAF3, CSRNP3, SHANK2, SCNM1, UNC93B1, CDYL, FAM182B, ZFTRAF1, SPATA12, ZSCAN26, CLDN19, FAXDC2, EXTL2, SFTA3, ZNF594, PURG, COA8, ENDOV, AP2S1, KLHDC8B,
ARMH3, CNGA4, ITGB4, NTMT1, CYB5B, IMP3, MT-CYB, ACHE, DNAJC30, CFLAR, ACKR3, LUZP1, MRPL43, MACROH2A2, NDUFA7, CCDC9B, UNC5C, RPAIN, ZNF783, PGCKA1, NRL, BBC3, PICALM, TCF25, AP4E1,
IGLV6-57, LEO1, TMEM72, PLD2, LAMTOR5, PLEKHO2, YDJC, SLC2A8, CDC73, RNASEH1, SNAPC5, DNAH12, KIAA0319L, TOMM70, TRIM2, NR1H2, ELMOD2, TRIM24, MOSPD1, CHMP1B, TAF5, OAT, TIMMDC1, LBHD1, RSRC2,
MT-ND1, CCM2, SMARCC2, SCN8A, LARP1B, ARMH4, PTGDR2, FCAMR, ARHGEF19, MRPS2, LEMD2, HES1, RBM24, PLPP1, TXNL1, LITAF, RAC3, BCAP29, ZNF780A, PRMT3, TRIM21, PPM1G, SDCBP2, YIF1A, TSHR,
PDZK1IP1, BCL10, RIF1, MRPL32, ASNS, INPPL1, CCDC88C, DCK, ADH5, REL, MMUT, ASB7, FLVCR2, RAB9A, C12orf57, MAML2, ADGRA3, NECAB3, TRAPPC13, SOHLH2, TADA1, LSAMP, PITPNM3, ISX, ILDR1,
SGPP1, SUMO3, NFE2L3, PSKH1, ADRA1A, TAF3, BIRC2, HAPLN2, KLHDC3, ATF4, RAC1, PDIK1L, THAP10, ZNF681, B3GALNT2, LONRF1, RPL10A, MRPL51, EVA1A, NEK8, FYN, PIAS3, AQP11, ENTPD8, EXTL1,
CIBAR1, DHX33, RBM12, C1QL4, CISH, GTSE1, EPHA7, HEY1, GTF3C5, H2BC18, FAT4, MT2A, PDCD2L, MTAP, MPC2, SS18L1, CEBPB, CDC14B, POMGNT2, HUS1, POGLUT1, SRC, MEIS1, DHRS11, NUDT7,
SCARB2, HYAL3, POLD1, BACE1, GUCY1A2, PDGFRB, EHD2, SPECC1L, ZDHHC14, WDR83, RNF185, PGAP4, NDUFV3, TMEM168, UBE2E1, PARP6, HASPIN, CTNNB1, MAEL, ANKRD6, C19orf25, EIF4G1, PRXL2A, HUNK, RNF170,
LIF, EVA1B, LIMCH1, TIMCC, CAST, VAMP1, XKR5, TIMP3, BCL11B, TSC1, FANCB, SHROOM3, PTGES3L, CPOX, TGFB1, ZNF764, MT-ATP8, SLC17A5, HSPA5, THOC5, TMEM80, ISLR2, ANKS6, MBD3, TJP1,
SLC12A6, ARG1, UROD, PLEKHH3, UBQLN1, HSD17B10, CARNMT1, RBM22, TCIRG1, HSPA1A, TRAF7, OXSR1, FNBP1L, TATDN2, KRTAP5-5, CEP44, MED24, PODXL2, MRPL35, EBI3, TOB2, LNX1, CCDC9, CD164, PRR5,
ATP6V1H, TMEM65, SSNA1, DRC9, MRPS10, TTC21B, ZNF765, GPR107, SPESP1, KIAA1671, MCTP2, TCTN1, SLC45A4, ANKRD52, MUTYH, MTHFR, CSNK1G2, TCEA2, CDC42EP2, RBM18, LPIN2, APOBEC3C, HSD17B4, ARHGEF37, CAMK4,
TTC9B, DDB1, LRCH3, GM2A, ZNF592, ATG14, TSPAN10, LETM1, PLAUR, CPSF4, UBASH3B, SZRD1, USP39, TRIM25, ATG2A, APOL1, RARA, MINDY2, MYO18A, ZNF25, HES6, PDLIM4, OR2F1, STARD13, BMPER,
LBX2, HERPUD2, CUL4B, HTD2, TM4SF1, TIMM44, C3, EPM2A, HCN1, RASGRP3, HMBOX1, LCORL, ZHX1-C8orf76, ATP5PD, ZNF808, KIF7, PAQR6, AMD1, TMEM121, FBXO17, SMIM26, GRIN2A, HERC3, GGACT, RTN4,
PEX12, ZNF843, HGFAC, ALDH1A2, PALM2AKAP2, KIF23, PALM, LHFPL2, WWC2, PASK, RND3, SSBP2, PAN2, RNF40, MED14, TUBA1A, CSMD3, PLEKHB1, VSTM4, IRF2, SLC8B1, STX7, TVP23A, MT-ND6, IGLV1-51,
GLG1, ZNF845, SDC4, RCBTB2, BEND6, CBX5, ZNF354B, ZNF740, LAMTOR2, GTPBP4, SRPK2, GAS6, CPN2, FGF7, IFI27L1, EIF1AX, RAD50, SRI, KCTD15, CREB3L4, ARL17A, PUM3, SCARA5, RBM33, CCNE2,
CUL9, ZNF737, ATP1A1, KDM2A, ZNF704, ZNF862, ZNF117, DPM1, PPP2R5B, SOWAHD, ACSL1, NFKBIL1, NT5DC4, SMIM10L1, ZNF184, EIF4EBP1, HSH2D, KLHDC2, CUTC, ABCE1, MRPS23, CKAP2, NELL2, MRPL55, AIDA,
MRPS25, DNAJB11, PHKG2, TXNDC17, TSC2, NELFB, RPL26L1, TZMP1, ASAP2, SERPINH1, NUP188, AUNIP, RTRAF, USP38, MIS18A, CLSPN, CHRNA4, ECSIT, ALDH7A1, PLIN2, SELENOM, NKTR, ACTR3, CPEB2, TNFRSF1A,
DNM2, TAP1, MFGE8, SGK2, CYP11A1, MAP4, LZTS1, PHF7, PRR14L, STPG1, TOP2A, SDF4, SORCS2, ACP2, BST2, MZT2A, KAT2B, FTL, SPPL2B, EIF2B2, UNC80, UPK2, SRSF10, DENR, FXYD1,
HMGA2, RPL38, MIMS1, CTDSP1, BCL3, C1orf35, HMGCR, ZNF839, CPSF3, CACNA1A, EEF1AKMT4, CAGE1, CCL16, EIF2S3, DHRS1, AMH, SLC25A1, TBL3, TBC1D31, CSGALNACT1, MRPL2, UBR7, SECISBP2, MZF1, SOX12,
ARRDC1, HELB, DDX47, NR6A1, KIT, G3BP2, ZFPM1, MFF, STX16, METTL5, GBX1, SLIRP, ILF3, PRRT2, KIF12, SNRNP40, TTC28, ACTR10, BORCS8, TNKS2, ZDHHC8, GNB2, PXYLP1, MEIS2, PORCN,
CDKN2D, CTSA, GFAP, TTC23, CEACAM1, PTS, DHRS12, RPL35, COMMD4, BARD1, SKIDA1, ANKRD23, RAP1GAP2, TLR6, SLC35A5, RRP15, BICD2, EPHA1, NFKBIA, TRGV9, DCAF16, ENTPD7, FEM1A, COPS2, RILPL1,
HPD, ST8SIA1, CHPF, CCDC74A, CCNT2, CABLES2, PHC2, STUM, NME6, GOLGB1, ZNF321P, FCHSD2, RPL17, ATP6V0E1, GSKIP, RNF150, APPL2, ETHE1, FAM186A, ZNF774, STARD4, AKR1C2, ZNF781, TUBG2, RTN4RL2,
EXOSC8, UAP1, TTLL12, IL1B, ST6GALNAC4, ADO, ASPSCR1, BBS12, ESR2, SF3A3, ACVR2B, LCN15, GNG10, CCDC157, IGF2BP1, IDE, LRSAM1, DENND2B, KDELR1, RREB1, TMEM208, SKIC2, MKKS, NR0B2, TMEM184C,
BCAT2, MAST2, SLC13A3, USP16, CCDC163, MAPK8IP3, GALR2, TNFRSF18, MEX3A, RCC2, ZNF585A, ZSCAN20, CEACAM19, CHD9, NEK1, MYL12A, SLC7A9, ZNF19, MPP1, CMSS1, RALYL, NAPA, BRSK1, VWCE, AGPAT1,
BPTF, OBSL1, ZNF680, LRRC15, MAN1A1, POM121C, FBXO2, ATF6, INTS3, RGL2, KLHL24, CC2D1B, MTARC2, ORM1, HEBP2, ANO8, LRRC27, IER2, WDR26, CKMT2, TRAV13-2, ZNF280A, USP19, LAMC3, GUCA2A,
WIPI2, CHDH, DUOX1, SCN1B, PAK5, DPYD, CDC37L1, NAA80, FOXL1, LOXL1, ATP10A, MID1IP1, CES5A, WDR74, TBX3, ATXN1, POLR2H, SERPING1, RAB8A, LRRN1, WASHC4, HNRNPDL, CAPN12, TSG101, CHTF8,
LRRC9, MSH6, GP1BB, SELENOW, CD63, OAS3, DDI2, SYTL2, KCTD9, CDR2, ERICH6, NUP205, HSPA4L, HMGN3, MPRIP, TSGA10IP, ANKMY1, RP2, ITGA11, CNKSR3, CDC42BPG, CCDC28B, PDRG1, CASP5, PEMT,
HRK, LSR, SLC9A1, PCM1, YIPF3, KCNA1, PHF11, GFM1, CYP2E1, DYNC1I1, TSC22D2, SMPD3, PIDD1, PBDC1, DCTN4, MCOLN1, ANXA9, NYAP1, CCDC66, EXOC2, ZFAND1, SF3B5, RB1CC1, LHX4, GMPR,
NCSTN, GSPT1, FAM229B, MISO1, CRACDL, TIPIN, PARG, FUOM, GTF2H1, GUCD1, KBTBD2, ZNF3, SETD3, MRPS12, MYO1D, CDCA7L, EIF3F, USP25, MB21D2, MMP10, HNRNPAB, EIF3D, SF3B3, CYTH1, MYH11,
SESN2, SH3GLB1, EEF2KMT, HP, MADD, GPSM1, CFAP70, RNFT2, PEA15, PRPF39, ANO9, DCUN1D4, AXDND1, KLHL26, GDF7, IGBP1, ZFPM2, HAUS8, SLCO4A1, PLAA, DNAAF19, ARL11, LIN28A, DMAC2L, CTSH,
FBXL4, HAS2, ICE1, SLC29A4, ATP8B3, PCSK5, CFB, AP3M2, SLC35D1, KLHL2, GRK6, ZSWIM1, ENDOG, STK25, POMT1, SEC24A, DNAAF1, SMIM8, SYMPK, NPAS1, HOOK2, IST1, INTS14, REG1B, KIDINS220,
NOX5, MRPL19, CGGBP1, SCO2, RAB10, LIN54, FAM193A, PHF23, ZIC2, HSP90AB1, RNMT, EPS8L3, MRPL16, CREB3L3, DHX40, FBXL12, CRYBA2, LIMS1, NPM1, KYNU, PTBP3, GMEB2, SPAG7, SPPL3, UBE2D3,
SEC61A1, DDX59, DNM1L, MARF1, TRMT2A, TRIM47, MRS2, ZNF689, LTB4R2, ZFP1, RASL11B, SLC68A1, CNOT12, PSMA4, DYRK4, CLDN15, MLYCD, ADA, PARD3, DNMT3B, SPNS2, DNAJA3, NUTM1, STOML2, EEIG2,
RCOR1, NUDT8, IL10RB, TIMP4, AVL9, CTTNBP2NL, CACNA2D4, RDH11, TMEM39B, TMEM106C, ZHX1, SLC25A45, LNX2, ZBTB7A, MAP1S, ZNF669, ALYREF, SLC4A7, L1TD1, KIFC3, STIM1, GPRC5C, FOXK1, DRC10, NDUFAF6,
ZMAT4, ZNF624, CASP4, ATP5F1B, ZC3H3, CYB5R4, S100PBP, EDF1, FTCDNL1, ANKRD40, FUBP1, SPOPL, ZNF713, ZFHX2, UBE2F, BET1L, FAM120B, TRMT6, FRZB, TMEM223, BACH2, EHBP1, ZNF266, NAA60, CNOT9,
FJX1, MRPS27, HMGB2, RAD9A, ZNF385C, TDG, SMIM22, GAMT, PARPBP, UNC119, EZH2, ZNF821, CPLX3, NOC2L, NPEPL1, RLIG1, DNAJC6, BRPF1, DYNC2I2, ADAMTS19, RNF10, TRPS1, CYP46A1, TMA7, ZNF444,
TXNIP, CYP4F3, PTPRN, STK11, TIMM23B, TNFSF13, CYB561D2, TTLL13, H3-3A, ADGRG6, HELQ, TPT1, NAA40, C2orf42, PCNX4, NEXN, MSL2, ZNF35, PIGH, ARHGEF17, BAIAP3, SUFU, GPNMB, CPLX1, EIF3E,
SUSD1, RAD54B, MLXIP, ZC3H6, RALGAPB, ARAP2, RSAD1, LRMDA, ERP29, PARN, ACACB, FUZ, ZNF709, H2AZ2, INHA, FRYL, SLC71A3P, CEBPA, UTS2B, NRSN1, SLC14A2, KIF2C, ASB3, ALOX5AP, SPATA3,
FTSJ1, PSEN2, GLT8D2, IGF2, SPRYD4, NDUFS1, RPL22, SLC9A6, HSPA1B, TMEM179B, ZNF770, TVP23C, CCDC138, COPZ2, DNAH11, CSRP1, BIN3, GRTP1, LRRC49, NR3C2, ZNF844, MECOM, ZBTB37, PIK3R2, NBPF12,
SERBP1, THEMIS2, CHMP2A, METTL23, RPS15, HIPK2, NOP9, ZCCHC2, UVSSA, PCSK7, VAT1, MFNG, UBAP2L, APOOL, KANSL2, ZRSR2, CDC42BPB, FOXO3, GALNT10, NME1, KRR1, REXO4, PPP2R2A, CCDC159, PUS7L,
MROH6, ALDH1L2, PRR14, ARMC2, ARMC3, LRRC1, ERG28, ATP2C1, LASP1, RPS6, CLK4, LRRC75A, PDK1, RXFP3, FGF1, CLVS2, TMBIM4, HOXA13, NFATC2, EPB41L5, CPSF2, RAD51D, WDR24, PCGF5, ARL14,
PLGRKT, LOC730098, FBXO31, LCK, TUBB8, DNMT3A, PSMA2, KIF11, GPATCH11, MT-CO3, ATR, APEH, SLC35E1, RHOB, FZD1, HAVCR1, IRAK4, SLC25A30, CXCL3, FABP1, DDX27, CTPS1, CASP6, ROR2, SLC12A4,
SIPA1, PPP1R12B, CFAP52, GDPD3, ST3GAL6, H1-2, ANKRD13C-DT, IL20, CRTC3, EHF, DPP7, HEMK2, ACYP1, SERPINB1, ZNF682, TRAM1L1, RAD23B, DBN1, ADGRE3, GMEB1, TRAF2, PLA2G12A, LITAFD, VAX2, HSPA14,
BAIAP2L2, PLA2G3, KCNA6, GPR183, QRSL1, ADARB1, HTRA2, VIM, RFPL2, ANP32A, POPDC3, SH3BP1, CHRM4, KDM4B, ZNF200, DNLZ, ADAM10, CAPN3, TM9SF2, IFI16, ELP3, IRX3, MMP13, BICD1, CBLL1,
BAG3, EFNB1, TNFAIP1, NDUFB4, ZNF695, PRKCH, PHF21A, RAB11B, TNRC6A, APLP2, COPS6, MAPRE2, SELENOP, STIL, B4GALT7, CHAMP1, PSMD11, CCNB1IP1, TRANK1, RNASEK-C17orf49, DBI, CREB5, TCF12, FOXM1, FANK1,
MAP2K3, ATP7B, PAQR9, DPP8, AP1B1, MYCL, CITED1, BBOF1, COMMD6, LDLRAD4, AANAT, BTAF1, PRSS51, ZNF324, ELAPOR2, UBE2L6, TIPE1, SLC47A2, NPRL2, FAAP100, BLNK, PTDSS1, MGRN1, DCAF5, PLAU,
DEMA1, RERG, EIF2D, MAPKAPK3, PHKG1, C5orf24, MBTPS1, PCYOX1, NOP58, MMP17, SAPCD1, PPP4R2, GLOD5, TMOD3, MYSM1, TFIP11, PSMB8, SLC35E3, PEDS1, MORN1, SETD6, DDX46, C4BPB, LMX1B, MATCAP1,
MZT2B, NENF, IVD, FOXO6, FNBP4, ANKRD62, CNIH2, CEPT1, UBR5, EEF1AKMT1, APEX2, BORA, KPNA6, ALDH2, DNAJC8, AKAP10, SLC39A1, PSMD3, CLSTN1, MC3R, PRR12, RYBP, BCL2L12, NASP, CNTNAP5,
LEF1, PEX5L, NAE1, NOL9, PRKCZ, MARK4, N4BP2L2, ARL6, TOPORS, COL13A1, RSU1, ZNF646, SLC50A1, FBXO11, DYNLT3, COX4I1, PDCD4, ZFP30, ZNF181, THAP7, MZB1, ZSCAN32, PREP, KCNAB2, SLC38A2,
SMIM12, NGDN, NOS3, PAG1, MMS19, MCPH1, C2CD4D, SLC25A12, CEP104, MTARC1, TMEM245, UBE3A, PGAP1, ZDHHC1, PALMD, ASCC1, STXBP1, PLD3, COQ10B, CNP, STAT1, CLIP1, CILK1, RNF144A, BYSL,
KLF16, BNC1, TMEM45B, C11orf52, PAFAH1B3, ACER2, PARP1, XRRA1, CAMK1D, MCMBP, NUDT4, CITED4, AMIGO1, PPP1R35, GOLGA4, NDUFB10, SAP30, SHE, RIPK1, RIPK2, EMC8, SERPINA3, TASOR2, ABCA9, THAP1,
OTUD1, TBC1D1, RTKN2, CCNJL, ECE1, HMGXB3, LHX3, COMMD2, IRF2BP1, DZIP1, UBA1, RAB5A, SLC35A1, CSRNP2, WHRN, DOCK10, USP53, RFFL, TMEM272, TMEM207, GPC1, CHPT1, ITPR1, CBFA2T2, ICAM4,
LUC7L3, PPP1R15B, MLF2, MAP2K1, CARM1, ZNF256, RDH13, LRRC41, CRISPLD1, SYNGAP1, ADD1, SEPSECS, GDI2, MPZL3, RNF169, TRDMT1, ERCC5, ELOVL3, GBX2, NPM2, ATP9A, SMCHD1, C19orf48P, NBEAL1, IGSF3,
C1S, VWA5B2, PTGER1, ANKRD36B, PLAGL2, HEXIM2, UBP1, TRIB2, DENND11, FAM8A1, FASTKD1, SAE1, BNIP3L, PGPEP1, PGF, CPNE4, SH3BP2, RRAGB, CELA3B, PPIG, EEFSEC, SAMD10, UBXN11, TARBP1, RABGGTA,
FBXL17, YTHDC2, EED, SNRPD3, RBBP9, NOM1, HKDC1, RPS16, PRSS36, GRAMD2B, ALDH3B1, ZC3H12C, SERPINA12, KLHDC4, GTPBP2, PIGK, CRIPAK, RBM48, GOPC, PREX1, PKD2L1, INTS5, VTI1B, SPACA5, DOK7,
ASPH, PLEKHA2, MICOS13, EFNA1, FXYD2, ASAP3, DOCK7, IL17RD, UBE2G2, ZBTB18, CENPM, KIF20B, WNT3, NPL, SMARCD3, RPL13A, ZFP64, KCTD7, FSIP1, CCDC90B, CAMK2D, SCN1A, DYRK3, GLRA3, TACC1,
ZCCHC24, SPP1, C11orf98, ZNF438, FAM227B, PDE3B, COMMD3, ZNF487, RPL7A, TTLL10, ETS2, HSPE1-MOB4, METTL9, ZCWPW2, GRK4, RPL32, ZNF501, NEUROG2, RFC2, TASP1, HNRNPA3, STK4, C16orf95, C4orf51, MARCHF8,
PROCA1, ELK3, PIR, FAH, BHLHE40, PIBF1, MT-ND4L, ESCO2, ELF1, AMER3, SRBD1, TTC39B, HECW2, MEF2A, RNFT1, WTIP, ZBTB7B, TFAM, MRC2, PAX2, DMD, DECR2, ZNF440, NF1, EIF4A1,
TRAPPC8, TMEM147, EXOSC5, TBC1D15, IPO8, LRRC57, CREBZF, FZD6, SSBP1, YTHDC1, SVOP, NUP54, PROB1, ZYX, ADAMTS9, DKKL1, SYNGR4, PCF11, DFFA, TST, P2RX6, FAM110A, TCOF1, WDR62, CD74,
JMJD1C, A1CF, JOSD1, DKC1, NDRG3, DUS1L, MYO5C, ARTN, FBXO22, ZNF577, JAZF1, CTNNA2, PPARG, MTG2, HEG1, LCOR, XRCC3, UBA2, PPP4R3A, MPST, FAM20C, STX2, RNF44, ZSCAN2, RELB,
TEDC2, FLNA, CDK1, ZNF576, RTCB, FRAS1, LRP2, CEP20, LRRK2, GLIS2, MOK, ZDHHC11, EBNA1BP2, STMN3, EML2, KIF9, CDNF, TRPM4, SACK1F, RDH12, NOMO2, MLX, UBXN1, IL16, EXOC4,
TMEM186, TMEM9B, NRN1L, GRB2, SPOP, TLN2, DDX51, CHMP3, C22orf39, CALML4, ITGAV, MRPL58, CAP2, SUSD6, CEP43, SCAF1, RPL9, GRIK4, PHPT1, EXOC6B, TMEM250, AP3B1, MED26, MRPL57, PCGF3,
PLCL1, DOT1L, PTRH2, TMBIM1, STAT2, IFT74, PTGR2, KIF20A, LMTK1, NFKB2, IFT80, DNAJC1, RNASE4, SYVN1, BCL9, ACVR1, ARHGAP44, TNFRSF8, SEMA5A, SLC25A22, EIF5A, IGDCC4, RAB1A, CENPS-CORT, MANSC1,
TMEFF1, NDNF, ANKRD13D, COQ8B, CKAP2L, PCSK9, SLC35F5, PHLDA3, SLCO2B1, STC2, ZNF480, TSEN15, NODAL, LOC102723971, PKD1L1, MYOM1, NAALADL2, OS9, CYB5R1, NDUFAF5, VPS37B, ZNF30, OLFM3, SLC1A4, CROT,
TRIM14, YOD1, SACK1B, PRSS56, NEIL2, M6PR, TFCP2L1, OSBPL11, ZC3H18, TMEM41A, RAB27B, CAMKV, TMEM237, RRP36, CLCN2, NDUFAF4, TMEM64, FAM124A, SLC7A2, SYCE1L, METTL25, ABCC10, PRXL2C, C7orf57, CYTH2,
PCYT1A, SPTBN1, TMT1B, RNF168, PON1, CBX7, LZTS2, CDHR4, DHDDS, TANGO2, WNT3A, CLPTM1L, ARL1, LRRC37A3, STAR, TBX21, ATP1B1, PNMA1, UBR3, CS, SLC25A46, FOXP1, R3HDML, PLEC, TRAIP,
ARHGAP29, CSMD2, CNOT1, PLA2G4D, ADCK2, C1orf159, SEZ6L2, CARD8, POLR3C, ATP6V1G1, THAP8, LDB1, AKAP5, S100A3, SLCO3A1, LOC645967, APOA2, HNF4A, PSMB3, CLINT1, GALNT16, LARS1, MCEE, NR5A2, UBXN2A,
NPDC1, CNTN2, MFAP4, ISCA1, PLA2G1B, DGLUCY, ZNF517, ZNF543, GTPBP8, CAPN2, TFAP2A, UBXN4, LYRM1, TACO1, GRAMD1A, OSBPL3, GPX4, SNUPN, GMDS, KCNS2, EXD1, GTPBP3, TEX14, MAPRE1, GTF2IRD1,
TNS2, DEDD, PRR4, GIN1, RBM4, ARID1A, POLR2C, FAM3C, DOK6, PDCD1, LPP, GFUS, ARAP3, OAF, SPATA4, HYAL4, CTSC, ELOA, SNRNP27, ACSL6, SPC25, HEYL, PHF12, VPS18, DNAAF4,
MSRB2, CCDC150, ZNF436, ATP6V1A, JUN, TCIM, GABPB1, PHF3, CNOT11, FSBP, FNBP1, ABCC6, ZNF430, LRRK1, RRM2, CHEK2, PARP10, FERMT2, ANKRD20A4P, SMPD1, TNNC1, NKX2-5, CRY1, EP400P1, ZNF706,
MON2, TEX261, INO80C, FGD6, CCDC169, SLC22A11, INAFM1, CDCA2, VPS26C, CKAP4, TRIM6, PPP1R13L, ZNF140, MROH8, GALE, MCL1, IPO5, COPB1, PPP1R2, ANXA3, DARS1, YJU2, ACVR1C, STAU1, DNAJC21,
BARHL1, SLC60A1, PTPN9, TRIM31, STYX, CTSZ, CYC1, ZBTB26, SEM1, ZNF644, FHOD1, RPL23, TM9SF3, RAPGEF5, RIPOR3, RPL11, SBDS, ATP2B4, SEPTIN10, DPH3, BCL2L11, RETSAT, ATP6V1E1, SMLR1, PITX3,
GPT2, ABCC4, SLC27A2, PITPNM2, LTBP4, ZNF34, TLL1, ZNF280C, POLQ, DOLPP1, NR5A1, OGT, NEU1, PLCL2, SH3YL1, DLST, FAM161B, AP1M2, TRNAU1AP, CLK1, VPS13D, ASH1L, DNAJC27, ACADM, ST3GAL5,
LAMA3, LYPD5, PDE11A, EIF4A2, TES, EAF1, TMSB10, ABI3, WDHD1, DDB2, TGFBR3, BNIP3, RPL27, RRAGD, AR, LOXL4, FUT6, TMEM184A, LOC102724594, CBX2, STRADA, MYORG, NHLRC1, CCDC68, WDR43,
OSGEP, ZNF358, LRRC40, SNX19, COL4A2, DYNC2LI1, FIG4, MRPS16, NRDE2, SPRY1, NATD1, PRRC2B, DNAAF11, NRP1, MARCHF2, KIAA1217, MTCH2, MYO9B, ZNF230, BORCS7, NOP10, OBSCN-AS1, SPG7, TRIM9, WDR82,
HECTD2, SLC17A1, TFPT, LIPE, ARIH2, CSTF1, TTF2, KRTAP3-1, SOX11, CCNI, TRIM56, DTD2, HESX1, ABHD14B, HACD1, ZNF518B, GPC6, TMEM14A, DDX60, RUNX1, IFRD1, HSPB7, PDZRN4, DENND2C, UAP1L1,
C1GALT1C1L, RPL19, NMUR1, ACLY, JSRP1, FGL1, RAB23, TMEM35B, GBA2, AJAP1, MCM10, CLDN7, HSPA9, CIB4, RECQL, EDEM3, MRPL1, LRP12, CALD1, PKNOX2, FAIM, ZNF813, CPED1, BPNT2, GNPNAT1,
ABHD4, HPX, NDUFC1, CDCA3, CRYBG1, SP100, MIR1915HG, CFL2, PPP1R8, CLECL1, NUBP2, SLC6A15, TIGD1, VPS4A, MRGBP, GLB1, RBM5, ZHX3, ZNF473, AHDC1, SIM2, ZNF44, SMG9, HELZ, PCGF1,
RTF1, CKAP5, CPNE3, SLC51B, CSTPP1, PSMC5, ZNF211, XRCC6, TMPPE, SCN2A, SLC43A2, WWC1, HNRNPH3, HSPH1, C17orf75, TANGO6, KLF10, WDR44, AOAH, PSMB6, GSTM4, HRH1, TMEM45A, NTMT2, YPEL5,
TPMT, SYCP2, SIRT4, MBD5, SURF4, GPR156, RAD18, ZNF296, EML5, SMAGP, NNT, CNPPD1, SLC39A6, KHSRP, TYSND1, NUAK1, CCNB2, SYT7, TYW3, MIDN, TMED9, HEATR1, FBXO43, ARL6IP1, KLF4,
RPL6, IQANK1, STOML1, SGF29, CLUL1, PLXNA2, SFN, C2CD2L, RUBCN, HYLS1, NBAS, KLHL22, FSTL3, TUBA4A, AHSA2P, RIOK3, SEC24C, SLC30A6, ANO6, CFAP298, AAR2, SHFL, ZKSCAN5, PDGFC, ARGLU1

Transcription factor: SMAD4 (SMAD family member 4)
